Organism: Rattus norvegicus (genes given as human orthologs)
Source: Harmonizome dataset MoTrPAC Rat Endurance Exercise Training
Set type: tissue sample
Association: gene-tissue sample association by differential expression of gene across tissue samples
Measurement: gene expression by RNA-seq

High expression (5):
ROBO4 PKLR TENM2 PARM1 PALM2AKAP2

Low expression (3):
MBOAT7 PRSS12 RAPGEF4

Gene list: t53-cortex_female_2w
rat tissue sample identified by [tissue]_[sex]_[age in weeks] (Molecular Transducers of Physical Activity Consortium)
